Organism: Schizosaccharomyces pombe
Source: PomBase single-locus phenotype annotations

Genes whose perturbation gives this phenotype (21):
- ago1 (argonaute): ago1delta (deletion, Chromatin immunoprecipitation experiment) PMID:12193640; ago1delta (deletion, microscopy) PMID:15743828
- chp1 (heterochromatin (HP1) family chromodomain protein Chp1): chp1-D48S,D51S (amino_acid_mutation, Not assayed or wild type, Chromatin immunoprecipitation experiment) PMID:19362535; chp1delta (deletion, Chromatin immunoprecipitation experiment) PMID:15372076; chp1-N59A (amino_acid_mutation, Not assayed or wild type, Chromatin immunoprecipitation experiment) PMID:19362535; 5 more
- chp2 (heterochromatin (HP1) family chromodomain protein Chp2): chp2delta (deletion, Chromatin immunoprecipitation experiment) PMID:19136623; chp2delta (deletion, Chromatin immunoprecipitation experiment) PMID:18809570
- ckb1 (CK2 family regulatory subunit Ckb1): ckb1delta (deletion, Chromatin immunoprecipitation experiment) PMID:19136623
- clr3 (class 2 histone deacetylase Clr3): clr3delta (deletion, Chromatin immunoprecipitation experiment) PMID:19136623
- clr4 (histone lysine H3-K9 methyltransferase (Suv39) Clr4): clr4delta (deletion, Chromatin immunoprecipitation experiment) PMID:31883795; clr4delta (deletion, Chromatin immunoprecipitation experiment) PMID:15372076
- cwf10 (GTPase Cwf10): cwf10-1 (amino_acid_mutation, Not assayed or wild type, reporter gene assay) PMID:18948543
- dcr1 (dicer): dcr1delta (deletion, Chromatin immunoprecipitation experiment) PMID:12193640
- ers1 (RNA-silencing factor Ers1): ers1-C62 (amino_acid_mutation, Not assayed or wild type, Chromatin immunoprecipitation experiment) PMID:22474355; ers1delta (deletion, Chromatin immunoprecipitation experiment) PMID:22474355
- hrk1 (haspin-like kinase Hrk1): hrk1-pim (amino_acid_mutation, Not assayed or wild type, Co-immunoprecipitation experiment) PMID:28343969
- pds5 (sister chromatid cohesion factor Pds5): pds5-him (amino_acid_mutation, Not assayed or wild type, Co-immunoprecipitation experiment) PMID:28343969
- pob3 (histone H2A-H2B chaperone, FACT complex subunit Pob3): pob3delta (deletion, Chromatin immunoprecipitation experiment) PMID:17614284
- prp10 (U2 snRNP-associated protein SF3B1): prp10-1 (amino_acid_mutation, Not assayed or wild type, reporter gene assay) PMID:18948543
- rdp1 (RNA-directed RNA polymerase (RDRC) Rdp1): rdp1delta (deletion, Chromatin immunoprecipitation experiment) PMID:12193640
- rhp6 (ubiquitin-conjugating enzyme E2 2): rhp6+ (wild_type, Overexpression, reporter gene assay) PMID:17363370
- seb1 (poly(A)site selection protein Seb1): seb1-1 (nucleotide_mutation, Not assayed or wild type, Chromatin immunoprecipitation experiment) PMID:24013500
- sfh1 (RSC complex subunit Sfh1): sfh1-13 (amino_acid_mutation, Not assayed or wild type, Chromatin immunoprecipitation experiment) PMID:30155942
- snf21 (RSC-type complex ATPase Snf21): snf21-36 (amino_acid_mutation, Not assayed or wild type, Chromatin immunoprecipitation experiment) PMID:40193710
- SPOM_SPAC9G1.08C (phospholipase): phi1delta (deletion, Chromatin immunoprecipitation experiment) PMID:40193710
- swi6 (heterochromatin (HP1) family chromodomain protein Swi6): swi6-115 (amino_acid_mutation, Not assayed or wild type, Chromatin immunoprecipitation experiment) PMID:31883795; swi6delta (deletion, Chromatin immunoprecipitation experiment) PMID:19136623; swi6delta (deletion, Chromatin immunoprecipitation experiment) PMID:22474355; 2 more
- tas3 (RITS complex subunit 3): tas3delta (deletion, microscopy) PMID:15743828

Further genes annotated to more specific terms (9):
pol1 cnp1 mis15 mcl1 spt6 mis6 rnh1 dbp7 dis3

Phenotype: decreased protein localization to centromeric chromatin during vegetative growth
A cell phenotype observed in the vegetative growth phase of the life cycle in which the localization of a protein to centromeric chromatin is decreased.
Identifier: FYPO:0006599
Synonyms: decreased protein localisation to centromeric chromatin during vegetative growth; reduced protein localization to centromeric chromatin during vegetative growth
Parent terms: is a decreased protein localization to centromere during vegetative growth; is a decreased protein localization to chromatin during vegetative growth; is a abnormal protein localization to centromeric chromatin during vegetative growth
Child terms with annotated genes: decreased protein localization to CENP-A containing chromatin (10); decreased protein localization to centromeric chromatin during mitotic metaphase (2)
